SNAPC4 (small nuclear RNA activating complex polypeptide 4)
Homo sapiens, ChEA3 tissue library, all tissues

Content: genes co-expressed with the factor in samples of this tissue

Co-expressed genes (300):
ATP13A1, INTS1, ANAPC2, MYBBP1A, U2AF2, DHX37, UPF1, TMEM259, SYMPK, SCRIB, KHSRP, PRRC2A, CLUH, SNRNP70, KMT2B, SF3A2, SCAF1, CHERP, ATXN2L, PHRF1, PTBP1, PRR12, CAPN15, REXO1, TRIM28,
DCAF15, CSNK1G2, NDOR1, TAOK2, HCFC1, FBXL19, MTA1, EIF3B, ARFGAP1, PCNX3, NCOR2, DUS1L, GCN1, PRPF19, POLRMT, SRRT, ATAD3A, ZNF598, MBD3, SBF1, PES1, PPP6R1, ATAD3B, EIF4G1, TAF1C,
SMG5, SEC16A, SETD1A, SRCAP, CCAR2, NACC1, KDM5C, ERF, VARS1, FBRSL1, LONP1, CIC, SF1, NELFB, ACIN1, CPSF1, SRRM2, DDX54, RAVER1, INPPL1, STRN4, ZNF865, ZNF316, HNRNPL, NOC2L,
MOGS, ILF3, SART1, PTPN23, HNRNPUL1, ANKRD52, FBXL6, CLASRP, BAG6, AP3D1, EEF2, CARM1, ZMIZ2, DAZAP1, BTBD2, DNM2, LMNB2, SLC4A2, CNOT3, XAB2, NCLN, SUPT5H, FBRS, RANGAP1, SH3GLB2,
PKD1P1, HDAC10, GATAD2A, MAZ, INCENP, INO80E, THOP1, PIEZO1, CEP170B, TYK2, DOT1L, RNF40, LENG8, CAD, MLLT1, REPIN1, GAK, NEURL4, PPP1R12C, IRAK1, SENP3, TSC2, POM121, FUS, PRKCSH,
KLF16, POLE, RAB35, ZC3H7B, OGFR, PRRC2B, SIN3B, SEPTIN9, CHTF18, ZMYND19, MAML1, SMPD4, GNB2, RHOT2, UBTF, ZNF777, MINK1, PLXNB2, ATN1, AKT1, POLR2A, H2AX, PPAN-P2RY11, MAN2C1, DHX38,
KLHL17, SUPT6H, NOP9, RP11-958N24.1, USP19, TCF3, GTF3C1, POLG, ATXN7L3, AKT1S1, CENPB, UBA1, CLCN7, HDGF, ZNF768, TELO2, DVL1, TNRC18, TAF15, MTA2, PRPF8, BRD2, ACAP3, CABIN1, POLD1,
MEN1, RAI1, HGS, STK11, EML3, RPUSD1, CBX4, TNPO2, TRAF7, ALYREF, HIRA, CPSF7, LRRC45, TMEM250, AKAP8L, PELP1, DDX11, CIZ1, ZDHHC8, ZNF787, ASXL1, TRRAP, PFKL, NUMA1, CHD3,
CDC37, PPAN, MAFK, WDR5, NUP210, ZNF282, MAPK8IP3, TONSL, SBNO2, TRAF4, SGSM2, POM121C, GANAB, PTPA, MED25, MCM3AP, CRAMP1, MROH1, DENND4B, PKN3, RPTOR, AMDHD2, DHX34, AXIN1, LARP1,
PPP6R2, SPINDOC, KAT2A, NOL6, RNF126, AP1B1, SDF4, MYBL2, BCL9L, TBC1D9B, RTEL1, ULK1, WDR6, TRABD, PLXNA1, DIDO1, SSRP1, CTB-50L17.10, SAMD1, SH2B1, SMARCA4, TTLL12, HUWE1, PSMD3, RPS6KA4,
PIK3R2, GSK3A, NOP14, FAAP100, JAG2, PPRC1, RAC3, CHD4, FASTK, HDAC7, RCC2, CSNK1E, LZTR1, BRAT1, MGRN1, ENTR1, KDM2A, TRMT61A, VAV2, INF2, PTGES2, USF2, RHPN1, TCOF1, GTF2H4,
SREBF2, EP400, SREBF1, DAPK3, BLTP2, TACC3, MED15, SNRNP200, ZNF205, WDR81, SLC25A10, MYO9B, KLC2, LRFN4, RRP1, HMGXB3, LAMA5, NPLOC4, IPO4, BCAR1, SLC2A4RG, LMNB1, WDR90, TSSK5P, USP5
